Disease: irritant dermatitis
Species: Mus musculus
Database: Rat Genome Database disease ontology annotations
Description: A contact dermatitis that is characterized by a cutaneous inflammatory reaction to repeated contact with an irritant substance, friction, liquid, or adverse temperature that interacts with the skin and often has symptom erythema, edema, scaling, pain, pruritis, or burning sensation.
Identifier: DOID:2772
Synonyms: irritant contact dermatitis; irritant dermatitides; primary irritant dermatitides; primary irritant dermatitis
Parent terms: is a contact dermatitis
Child terms with annotated genes: phototoxic dermatitis (1)
Evidence codes: IMP mutant phenotype; ISO sequence orthology

Genes annotated directly (10):
- C2 (complement C2): ISO from CTD PMID:27258892
- Cbr1 (carbonyl reductase 1): ISO from CTD PMID:25818598
- Flg (filaggrin): susceptibility, ISO PMID:18637008
- H2-Pa (histocompatibility 2, P region alpha locus): ISO from CTD PMID:27258892
- Ier3 (immediate early response 3): ISO from CTD PMID:27258892
- Il4 (interleukin 4): ISO PMID:19690449
- Stat3 (signal transducer and activator of transcription 3): treatment, IMP PMID:21511023
- Trim10 (tripartite motif-containing 10): ISO from CTD PMID:27258892
- Trim31 (tripartite motif-containing 31): ISO from CTD PMID:27258892
- Trim40 (tripartite motif-containing 40): ISO from CTD PMID:27258892

Further genes annotated to more specific terms (1):
- Fzd6 (frizzled class receptor 6)
